Age-related cognitive decline
Homo sapiens, DisGeNET, all sources

UMLS: C0236848
Class: Mental or Behavioral Dysfunction

Score 0.1 to 0.3 (1):
APOE

Score below 0.1, mostly text-mined (23):
- APP (amyloid beta precursor protein)
- BDNF (brain derived neurotrophic factor)
- IGF1 (insulin like growth factor 1)
- BMAL1 (basic helix-loop-helix ARNT like 1)
- BGLAP (bone gamma-carboxyglutamate protein)
- DAO (D-amino acid oxidase)
- ESR1 (estrogen receptor 1)
- ESR2 (estrogen receptor 2)
- IL1B (interleukin 1 beta)
- LRP2 (LDL receptor related protein 2)
- MAOB (monoamine oxidase B)
- RNR2 (RNA, ribosomal 45S cluster 2)
- PDE2A (phosphodiesterase 2A)
- PROS1 (protein S)
- CCL11 (C-C motif chemokine ligand 11)
- SOD2 (superoxide dismutase 2)
- SORL1 (sortilin related receptor 1)
- DEK (DEK proto-oncogene)
- HDAC3 (histone deacetylase 3)
- PER2 (period circadian regulator 2)
- CLOCK (clock circadian regulator)
- SIRT2 (sirtuin 2)
- SIRT1 (sirtuin 1)
